# MP_ABNORMAL_FACIAL_MUSCLE_MORPHOLOGY

Organism: Mus musculus
Source: MSigDB 2026.2.Mm, Mammalian Phenotype Ontology

any structural anomaly of any of the striated skeletal muscles innervated by the facial nerve (cranial nerve VII) that, among other things, control facial expression; facial muscles are derived from the second branchial/pharyngeal arch

Members (16):
- Acta1 (actin alpha 1, skeletal muscle)
- Csf1 (colony stimulating factor 1 (macrophage))
- Dlx5 (distal-less homeobox 5)
- Ednra (endothelin receptor type A)
- Gsc (goosecoid homeobox)
- Hoxa2 (homeobox A2)
- Hoxb1 (homeobox B1)
- Hoxb2 (homeobox B2)
- Ighmbp2 (immunoglobulin mu DNA binding protein 2)
- Morc2a (microrchidia 2A)
- Pak1ip1 (PAK1 interacting protein 1)
- Pitx2 (paired-like homeodomain transcription factor 2)
- Tbx1 (T-box 1)
- Tgfa (transforming growth factor alpha)
- Tmem106b (transmembrane protein 106B)
- Vps54 (VPS54 GARP complex subunit)

Exact source: MP:0030039
